Organism: Homo sapiens
Source: Harmonizome
Protein domains predicted for gene products based on sequence similarity to known domain signatures

Anion exchange protein: SLC4A1, SLC4A2, SLC4A3
Na+/H+ exchanger, isoforms 3/5: SLC9A3, SLC9A5
LNS2, Lipin/Ned1/Smp2: LPIN1, LPIN2, LPIN3, PITPNM1, PITPNM2, PITPNM3
Nucleolar protein 4: NOL4
Interleukin-18: IL18
  disease cluster belonging to disease group immune (Genetic Association Database)
Stereocilin: STRC
Spermatogenic leucine zipper protein 1: SPZ1
Periodic tryptophan protein 2: LOC102724159
Tribbles homologue 1: TRIB1
Protein of unknown function DUF1242: TMEM167A, TMEM167B
Domain of unknown function DUF4472: CCDC78
Domain of unknown function DUF4496: CCDC81
Protein of unknown function DUF4615: C8orf33
Ellis-van Creveld protein: EVC
Teneurin-3: TENM3
Saposin, chordata: PSAP, PSAPL1
Opiodes neuropeptide: POMC
Histidine triad (HIT) protein: APTX, FHIT, HINT1, HINT2, HINT3
Sensitivity To Red Light Reduced-like, SRR1: SRRD
5-nucleotidase: NT5C1A, NT5C1B-RDH14
Neurofascin: NFASC
Domain of unknown function DUF2404: TEX2
Protein of unknown function DUF773: CDK5RAP3
Succinylglutamate desuccinylase/aspartoacylase: ACY3, ASPA
Domain of unknown function DUF1088: LRBA, NBEA
Transketolase, N-terminal: TKT, TKTL1, TKTL2
Ribokinase, bacterial: RBKS
Aquaporin 8: AQP8
Protein of unknown function DUF4464: CFAP299
P40 nucleoprotein, Borna disease virus: EBLN1, EBLN2

Collection: InterPro Predicted Protein Domain Annotations
